Organism: Homo sapiens
Source: Enrichr library Rare Diseases GeneRIF ARCHS4 Predictions
Set type: genes associated with a disease
Resource: https://www.ncbi.nlm.nih.gov/gene/about-generif

Genes (200):
WASF3 OBSL1 BMPR1A CDH2 TSPAN6 BOD1 BCL9 SALL1 WWC2 SEMA6A CARHSP1 NIPSNAP1 AASS CTPS2 POU5F1 INHA RP11-701H24.9 RP11-613M10.9 TCF7L2 KLHL23 RBPMS MFAP2 SOX12 ZIC3 FOXD3
RCOR2 RRAS2 C13orf42 CA14 FARP1 SP8 PAWR ZNF532 SINHCAF CBX2 IGF2BP3 CBX1 ACVR2B RND2 ANKRD18CP PSAT1 TET1 GJC1 NAV2 GPC4 RCN2 CNMD HSPE1 FAM222B NXN
POLR3G GPR85 IGDCC3 MAGI1 DBN1 POU5F1B NAP1L1 ZNF219 IL17RD MEX3A ZNF423 LGR6 CD24 ARID3B HELLS NANOG ADAMTS7 GULP1 GPR176 EPHA1 NT5DC2 PCGF2 TMEM97 HMGA2 CPT1C
OTX2 LIN28B PRDM14 DNMT3A SALL4 DLGAP5 NFATC4 PODXL SFRP1 CTBP2 DEPDC1B ZFP42 SEPHS1 CLDN6 VASH2 SALL2 ANOS1 LRRN1 SMARCC1 CYP2S1 IGF2BP2 GLI3 LGR4 SOX21 DHH
HNRNPA1 DPPA4 TRIM71 SMO ZNF618 NINL ENAH VANGL2 FZD3 LRP6 NLGN4X BEX3 FBN3 MYH10 MEX3D CRIPTO ADGRL2 LOC102724560 NAIF1 GLI2 SFRP2 FRAS1 NLN FGFR1 SLC7A3
FZD7 EFS CECR2 TEAD2 TCF7L1 LRRK1 PHC1 MDK JARID2 HHLA1 MTA3 ABHD12B PLEKHG4B FSHR TMEM98 GINS4 UGP2 FZD2 IGF2BP1 SNRPD1 ADH5 SOX2 TNRC6A ZNF826P ZNF738
SLIT2 SNRPF TERF1 SLC16A1 SKIDA1 TLL2 FOXH1 NASP LARP7 DNMT3B TENT5B USP44 CHEK1 HIP1 FGFBP3 JADE1 NR6A1 POU2F1 RP11-240B13.2 LIN28A MACROH2A2 APELA ZNF649 KDM5B MSH2
RPL39L HES3 ZSCAN10 TRIM24 ZIC5 ZIC2 L1TD1 MIR1915HG PHC1P1 PCDH11X IHH RBPMS2 ZNF462 ZNF281 CHD7 CACHD1 VRTN PSIP1 ALDH7A1 SIX3 TRIML2 HMGB3 CSRP2 KNOP1 PIMREG

Gene list: Pituitary hormone deficiency combined 4
